microRNA set: negative regulation of interleukin-8 production (GO:0032717)
Species: Homo sapiens
Database: miEAA, GO Annotations mature

microRNAs (21):
hsa-miR-106b-5p, hsa-miR-93-5p, hsa-miR-520b-3p, hsa-miR-98-5p, hsa-miR-100-3p, hsa-miR-302d-3p, hsa-miR-506-3p, hsa-miR-132-5p, hsa-miR-203a-3p, hsa-miR-106a-5p, hsa-miR-488-3p, hsa-miR-204-5p, hsa-miR-132-3p, hsa-miR-146a-5p, hsa-miR-181a-5p, hsa-miR-766-3p, hsa-let-7c-3p, hsa-miR-302c-3p, hsa-miR-129-5p, hsa-miR-920, hsa-miR-520c-3p
